prostate gland cyst
Mus musculus, Mouse Genome Informatics, Mammalian Phenotype annotations of single-gene genotypes

presence of one or more benign epithelial growths, often fluid-filled, within the gland in males that secretes part of the seminiferous fluid

Identifier: MP:0009737
Synonyms: cystic prostate gland; prostate gland cysts
Parent terms: is a abnormal prostate gland morphology; is a abnormal cyst

Genes whose perturbation gives this phenotype (2):
- Pdcd4 (programmed cell death 4): Pdcd4<tm1Yhcn>/Pdcd4<tm1Yhcn> PMID:17114484
- Stat5a (signal transducer and activator of transcription 5A): Stat5a<tm1Mam>/Stat5a<tm1Mam> PMID:10908145
